Relations of Homo sapiens GSDMA in MSigDB transcription factor motif sets, through Pathway Commons

GSDMA has its expression controlled by AR; ELF2; ETS2; LEF1; NR3C1; PAX4; PGR; REPIN1; ZEB1.